WZ4002
Homo sapiens, Harmonizome dataset DGIdb Drug Targets 2026

Link: https://dgidb.org/results?searchType=drug&searchTerms=WZ4002
Set type: drug
Association: protein-drug associations by data aggregation and curation
Measurement: association by data aggregation

Genes (7):
NUAK1, ITK, BLK, ERBB4, MAPK1, BTK, EGFR
